spleen secondary B follicle
Mus musculus, Alliance of Genome Resources curated wild-type expression

Identifier: EMAPA:37961
Parent terms: is a spleen lymphoid follicle
Child terms with annotated genes: spleen follicular dendritic cell network (1)
Aspect: anatomical structure

Genes expressed here (1):
- Mybl1 (Myb proto-oncogene like 1): (TS28, RNA in situ) PMID:7813437

Further genes annotated to more specific terms (1):
- Aff1 (AF4/FMR2 family, member 1)
